Organism: Mus musculus
Source: singleCellBase
Tissue: Spleen

Markers, PMID 31471106 (1):
- Il1b (interleukin 1 beta)

Markers, PMID 32086381 (2):
Ccr2, Csf1r

Markers, PMID 32094169 (2):
S100a4, Cst3

Cell type: Monocytes, Spleen
Papers: Oncolytic Viruses Engineered to Enforce Leptin Expression Reprogram Tumor-Infiltrating T Cell Metabolism and Promote Tumor Clearance | Defining the emergence of myeloid-derived suppressor cells in breast cancer using single-cell transcriptomics | Interferon lambda promotes immune dysregulation and tissue inflammation in TLR7-induced lupus
